tracheal stenosis
Mus musculus, Alliance of Genome Resources disease annotations

A pathological narrowing of the TRACHEA.

Identifier: DOID:3227
Synonyms: stenosis of trachea; Tracheal Stenoses
Parent terms: is a tracheal disease
Child terms with annotated genes: spondyloepimetaphyseal dysplasia with tracheal stenosis and ectodermal dysplasia (1)
Evidence codes: IEA electronic annotation

Associated genes (2):
- Drd1 (dopamine receptor D1): marker via orthology, IEA based on Drd1 (Rno)
- Tgfb1 (transforming growth factor, beta 1): implicated via orthology, IEA based on TGFB1 (Hsa)

Further genes annotated to more specific terms (1):
- Mims1 (mitochondrial inner membrane scaffold 1)
